Organism: Xenopus tropicalis
Source: Gene Ontology annotations
Aspect: molecular function
Further genes annotated only to more specific terms: 633
Evidence codes: IBA biological aspect of ancestor; IEA electronic annotation

Genes annotated directly: enables, IEA (59):
apeh capn7 stambpl1 LOC100495090 capn15 mysm1 pcsk2 psmb5 desi2 capn3 desi2l mmp2 prep capn14 ihh LOC105948396 amz2 capn10l LOC100495980 prtn3 cops5 enpep lgmn blmh capn5
ace capn8.5 brcc3 zmpste24 mpnd capn11 lvrn cops6 dhh eif3h capn8 mmp11 capn1 proc.2 capn13 pappa2 psmd14 pigk capn12 LOC101731595 shh stambp capn10 XB5844015 capn6
capn2 htra2 anpep prpf8 eif3f capn9 psmd7 desi1 capn8.3

Genes annotated directly: enables, IEA; IBA (4):
pepd, sec11a, sec11c, prepl

Genes annotated directly: enables, IBA (9):
- cfap44 (cilia and flagella associated protein 44)
- cirop (ciliated left-right organizer metallopeptidase)
- lactb (lactamase beta)
- lap3 (leucine aminopeptidase 3)
- lmln (leishmanolysin like (metallopeptidase M8 family))
- lonp2
- npepl1 (aminopeptidase like 1)
- pgpep1 (pyroglutamyl-peptidase I)
- pgpep1l (pyroglutamyl-peptidase I like)

GO term: peptidase activity
Catalysis of the hydrolysis of a peptide bond. A peptide bond is a covalent bond formed when the carbon atom from the carboxyl group of one amino acid shares electrons with the nitrogen atom from the amino group of a second amino acid.
Identifier: GO:0008233
Synonyms: hydrolase, acting on peptide bonds; peptide hydrolase activity; protease activity
Parent terms: is a hydrolase activity; is a catalytic activity, acting on a protein
Child terms with annotated genes: endopeptidase activity (507); ATP-dependent peptidase activity (7); cysteine-type peptidase activity (175); serine-type peptidase activity (221); metallopeptidase activity (234); exopeptidase activity (85); omega peptidase activity (13); ubiquitin-like protein peptidase activity (95); aspartic-type peptidase activity (50); threonine-type peptidase activity (14)
